Organism: Homo sapiens
Source: Harmonizome dataset GeneRIF Biological Term Annotations
Set type: biological term
Association: gene-biological term associations from literature-supported statements describing functions of genes
Measurement: association by literature curation

Genes (43):
PNPLA3 HFE TNS2 SLC18A3 S100B VDR NOS3 GNAS GMPR2 KLK3 ABCB1 TF PCA3 HAMP LTF TMPRSS6 PSENEN SLC40A1 EGLN1 HSD17B1 TAS1R2 CHEK2 BMPR2 BNC2 NPPB
SLC8A1 MAOA IFNAR1 TFR2 UGT1A FTL ADRB2 ITGAV TAS1R3 KCNJ11 TRIO HIF1A PTGS2 PRKDC EDN1 ITGB6 HBA1 SERPINB2

Gene set: saturation
